PMC10177463__F3
Homo sapiens, Harmonizome dataset PFOCR Pathway Figure Associations 2024

BRAF V600-Mutated Metastatic Melanoma and Targeted Therapy Resistance: An Update of the Current Knowledge (Pathway Figure Optical Character Recognition, )

Study: PMC10177463
Link: https://pfocr.wikipathways.org/figures/PMC10177463__F3.html
Set type: pathway
Association: protein-pathway associations extracted from figures in published literature
Measurement: association by literature curation

Genes (10):
- EDN1 (endothelin 1)
- EIF3A (eukaryotic translation initiation factor 3 subunit A)
- HGF (hepatocyte growth factor)
- MITF (melanocyte inducing transcription factor)
- MTOR (mechanistic target of rapamycin kinase)
- NF1 (neurofibromin 1)
- PDGFRB (platelet derived growth factor receptor beta)
- PPP2R1B (protein phosphatase 2 scaffold subunit Abeta)
- PTEN (phosphatase and tensin homolog)
- SFRP2 (secreted frizzled related protein 2)
